Organism: Homo sapiens
Source: CellMarker 2.0
Tissue: Embryo
Condition: normal

Marker genes (5):
- CD52 (CD52 molecule): experiment (PMID 35063129)
- CD58 (CD58 molecule): reported as LFA3; experiment (PMID 35063129)
- CD70 (CD70 molecule): experiment (PMID 35063129)
- ENTPD1 (ectonucleoside triphosphate diphosphohydrolase 1): experiment (PMID 35063129)
- FCER2 (Fc epsilon receptor II): experiment (PMID 35063129)

Cell type: Lymphoblastoid cell, Embryo
Papers: CRISPR activation enables high-fidelity reprogramming into human pluripotent stem cells. Stem cell reports 2022 (PMID 35063129)
